Organism: Rattus norvegicus
Source: Gene Ontology annotations
Aspect: molecular function
Evidence codes: IBA biological aspect of ancestor; IEA electronic annotation; ISO sequence orthology

Genes annotated directly (1):
- Cbs: enables, IEA; IBA; ISO

GO term: cystathionine beta-synthase activity
Catalysis of the reaction: L-serine + L-homocysteine = cystathionine + H2O.
Identifier: GO:0004122
Parent terms: is a hydro-lyase activity
